Organism: Drosophila melanogaster
Source: FlyBase gene groups

Members (4):
- tRNA:Leu-CAA-1-1 (transfer RNA:Leucine-CAA 1-1)
- tRNA:Leu-CAA-2-1 (transfer RNA:Leucine-CAA 2-1)
- tRNA:Leu-CAA-2-2 (transfer RNA:Leucine-CAA 2-2)
- tRNA:Leu-CAA-2-3 (transfer RNA:Leucine-CAA 2-3)

Gene group: Cytosolic leucine-caa transfer rnas (TRNA-C-LEU-CAA)
Identifier: FBgg0000436
Parent terms: subgroup of Cytosolic leucine transfer rnas (TRNA-C-LEU)
